Organism: Homo sapiens
Source: Harmonizome dataset COMPARTMENTS Curated Protein Localization Evidence Scores
Set type: cellular component
Association: protein-cellular component associations by integrating evidence from manual literature curation
Measurement: association by literature curation

Genes (57):
FLOT2 CAVIN3 EHD2 CAVIN2 CAV2 SCARB1 CAV1 NOS3 KIF18A CLN3 FLOT1 CAVIN1 MAPK1 MAPK3 PACSIN2 HCK DLC1 LIPE PTGIS SRC RANGRF PLVAP TGFBR2 IRS1 SCN5A
ATP2B4 MYOF SELE HDAC6 KCNMA1 INSR CDH13 LRP8 F2R PTCH1 MLC1 AKAP6 JAK2 SLC2A1 CDH15 SMPD2 P2RY12 CBL FASLG BMPR2 TSC2 SLC22A6 ATP1A2 ATP1A1 HMOX1
ATP1B3 ATP1B1 CACNA1H CACNA1C CAV3 TRPC4 IGF1R

Set: caveola
A membrane raft that forms small pit, depression, or invagination that communicates with the outside of a cell and extends inward, indenting the cytoplasm and the cell membrane. Examples include any of the minute pits or incuppings of the cell membrane formed during pinocytosis. Such caveolae may be pinched off to form free vesicles within the cytoplasm. (Gene Ontology, GO_0005901)
